GO term: negative regulation of substrate adhesion-dependent cell spreading
Species: Macaca mulatta
Database: Gene Ontology annotations
Description: Any process that stops, prevents or reduces the frequency, rate or extent of substrate adhesion-dependent cell spreading.
Identifier: GO:1900025
Synonyms: down regulation of cell spreading during cell substrate adhesion; down regulation of substrate adhesion dependent cell spreading; negative regulation of cell spreading during cell substrate adhesion; negative regulation of substrate adhesion dependent cell spreading
Parent terms: is a negative regulation of cell-substrate adhesion; is a regulation of substrate adhesion-dependent cell spreading
Regulates: negatively regulates substrate adhesion-dependent cell spreading
Aspect: biological process
Evidence codes: IBA biological aspect of ancestor; IEA electronic annotation; ISS sequence or structural similarity

Genes annotated directly (3):
- ITGB1BP1 (integrin subunit beta 1 binding protein 1): involved in, IEA; IBA
- OMA1 (OMA1 zinc metallopeptidase): involved in, ISS
- RCC2 (regulator of chromosome condensation 2): involved in, IEA; ISS

Genes annotated directly: involved in, IEA (8):
KANK1, MELTF, AP1AR, SPRY4, FBLN1, DMTN, ACTN4, CORO1C
